# keratoconjunctivitis

Organism: Drosophila melanogaster
Source: Alliance of Genome Resources disease annotations
Evidence codes: IEA electronic annotation

Simultaneous inflammation of the cornea and conjunctiva.

Associated genes (4):
- Tehao (tehao): marker via orthology, IEA based on TLR2 (Hsa)
- Hml (Hemolectin): marker via orthology, IEA based on MUC5AC (Hsa)
- Tl (Toll): marker via orthology, IEA based on TLR2 (Hsa)
- Toll-9 (Toll-9): marker via orthology, IEA based on TLR2 (Hsa)

Identifier: DOID:9368
Parent terms: is a keratitis; is a conjunctivitis
